Organism: Homo sapiens
Source: ChEA3 tissue library, breast
Content: genes co-expressed with the factor in samples of this tissue

Co-expressed genes (300):
UTRN DLX5 PCDH18 LAMA4 BNC2 MPDZ CREB3L2 NFIB ZNF521 GAB1 DDR2 VCAM1 WWTR1 TBX15 TCF4 RECK DOCK4 ABI3BP SFT2D2 FBN1 LPP NID1 NFIX ITGBL1 CCDC80
ANK2 SPTBN1 NHSL1 AGO1 PHACTR4 NDUFB11P1 ZEB1 CDH11 MACF1 PRELP BNIP3P27 ZNF518B RBMS3 COX5BP2 EPB41L2 TEX15 NFAT5 LIPF HDAC4 CCDC88A LAMA2 FSTL1 ARHGEF6 TULP4 TM4SF18
FNDC3B HOOK3 LATS1 PDZRN3 TIMP2 RGL1 TCEAL2 VIT TET1 NID2 DMRT3 CFH TMED11P DNAAF9 COL5A2 FAT4 ADAM12 CD302 NLGN1 CEP170 FKBP7 PIANP PDE7B PTGIS RUNX1T1
WNK1 NCAN AKT3 MKLN1 ZBTB20 JCAD FNIP2 PRRX1 KLHL38 GXYLT2 LRP6 PTGFR WNK3 ZEB2 MAP1B NREP JAM2 ECM2 ABCA1 RASAL2 CNRIP1 MICU3 TMEM108 SHPRH LPAR1
ITGA1 ENPP2 PLAGL1 ICE2 ZNF106 RP11-338O1.3 SIK2 USP24 ARID1B CNTNAP3B ZNF264 ITSN1 PLCL2 SLIT3 ABCA6 ZNF532 WDR7 ABCA9 MAML2 AAK1 LRP1 EFEMP2 FRY ASAP1 POU3F2
IGF1 GARRE1 HAPLN1 LRCH2 ANTXR1 CNKSR3 EBF1 SLCO5A1 RP11-521A24.1 AFF1 LYST DMD MEF2C TWIST1 TBX5 ZNF621 RELN UBN2 HIVEP1 RASGRF2 ZCCHC24 ATXN2 RP11-712B9.6 MBNL2 SMARCA2
PRKD3 PRKG1 KCNQ5 KANK2 ERC1 SBF2 HIPK2 CACNA1C QKI ATP2B4 TRIO ZNF318 ABI2 ARHGAP31 TCF7L2 MLXIP COL1A2 AGO3 ARL10 ANKRD17 ZNF462 KLF12 DCN PYGO1 PLPP3
PPP1R12B SKI PDGFRA DPYSL2 OGN OMD PIEZO2 PMP22 FBXL7 OLFML2A CLEC7A ATXN7L1 CRYBG3 SSC5D ADAMTS2 COL14A1 IGSF10 CDON TACR1 ARHGAP17 PIK3C3 ATF7IP ARHGAP21 APBA1 TBX18
ALKAL1 STARD9 ZNF93 RP11-358D17.1 SHE CPLANE1 CASP2 ZFP28 DSEL SYNE1 DOCK11 BMP2K SOS1 PTPRB SHOX2 PLSCR4 ZKSCAN8 PARVA PTPRM SGIP1 PBRM1 CDR1 MXRA5 NRN1 COL11A1
KCTD12 LRRC7 MDFIC SGCB LIMD1 SVEP1 RPL5P32 ASH1L SGCD CH507-254M2.6 CUBN UACA SELENON RP11-513D4.3 COLEC12 FGF7 PPFIBP1 GLI3 ADAMTS12 EVC FOXN3 CYBRD1 PTPRG NAV1 MTCL2
C1S CYP7B1 USP34 BCL11A ISLR ADGRA2 MID1 TGFBR3 ANTXR2 ATF7 MX2 ETV6 ECRG4 NIBAN1 CPZ SERPINF1 THBS2 TNKS CSRNP3 CACNA2D1 GCNT2 ITGA9 SNED1 EYA3 SASH1
SPARC COL8A2 ZNF571 LRIG2 MEOX2 ABCC9 COL5A1 TUB LHFPL6 MTCL1 AP000662.9 LOX RBMS2 KMT2E CTSO FTO QSER1 GATAD2B AGO2 C1QTNF7 MFAP4 CLIP3 TACC1 PCM1 NAV3

Transcription factor: ZFHX4 (zinc finger homeobox 4)
